Organism: Homo sapiens
Source: Harmonizome dataset GDSC Cell Line Gene Expression Profiles
Set type: cell line
Association: gene-cell line associations by differential expression of gene across cell lines
Measurement: gene expression by microarray

High expression (225):
ATG7, TMEM41B, TADA3, SEC13, MKRN2, CRBN, IL17RC, TRADD, ROBO3, ADAMTSL4, SEH1L, CRELD1, GOLGA3, TMEM43, RALBP1, RAF1, SETD5, ARPC4, AAMP, UAP1, COPA, CAMTA2, RNMT, TATDN2, XPC,
C1QTNF1, DRAP1, BTN3A1, WBP2, KISS1, DENND5A, DCAF10, CAMK1, AFG3L2, RIPOR1, RFNG, VHL, ARL8B, OGG1, CDR1, AMT, MSRA, POLL, BRPF1, PSMG2, USP14, TRPC1, TUBB6, FLJ42627, AMPD3,
PSMA1, PTPN2, MYBBP1A, NOSIP, PFDN2, HEMK1, WDR45, OTUD7B, FTO, APBA3, METTL4, YIF1A, WDR13, ODAD2, FXR2, SSR3, TFE3, DPAGT1, KRT33B, HPCAL1, DVL2, ACD, EMC6, PLSCR3, BBS9,
NLRX1, WDR44, CARS1, AKAP3, DUS2, MNT, RBL2, HSD17B14, ARAP1, LSM3, RELA, POLR2C, LSP1, MTX1, SHC1, UBAP2, RIC8A, APTX, PTPRM, CSNK1E, CALCOCO1, PRICKLE3, CBX7, ERCC6, ARF4,
SLCO4A1, NAT9, GALT, USP47, PTDSS2, ZNF185, FADS3, TPRA1, ADGRE1, MOGS, FOSL1, ELF4, PNPLA2, C8B, PPP1R26, COQ10B, CSNK2A2, CAV3, SCAMP3, LRRC36, CBY1, TP53BP1, PSMD4, PSMB6, WDR59,
NAPG, ZFPL1, RUSC2, JOSD1, NIT1, VAPA, MPPE1, HGS, SLC25A51, DRP2, MRPL2, PTX3, AHI1, CDRT4, DNAAF5, GNL1, EMC3, VGLL4, MAGED2, COPB1, NUP210, GSDME, OLAH, NPLOC4, VAMP2,
DHX38, SOD2, CIAO2B, BANP, POU2F2, GAPDHS, CBX6, TXNRD3, OXTR, NDEL1, KLF2, HPS1, ASB1, ZNRD2, CEP76, MT1M, FLII, CAND2, DHCR7, FAM50A, ARHGEF11, IQSEC2, ANKRD28, CLUH, BTD,
GOLPH3L, KDM5C, TTC27, CHST7, PEX19, PSMD13, TANC2, NTSR1, ALG13, SCML2, MT1G, CEP192, SLC17A5, AOX1, NUDT2, FKBP14, PSKH1, NFKBIA, YIPF2, CDCP1, EPN2, BMPER, PKN1, SNTB2, ITGA10,
RBMX2, YKT6, KRT34, CHRNB1, ATOSB, MT1X, FSHB, TMEM39A, B4GALT5, CKLF, SIN3B, TNN, DXO, YES1, COLQ, MT1H, ACADVL, INTS3, PAFAH1B2, ALDH9A1, SKAP2, KCTD2, SIDT2, MCTP1, TICAM1

Low expression (127):
PDK3, DTX4, TDP1, IAPP, PRR5, CYP2A6, NHEJ1, MTOR, DRG1, GLE1, PRPF4, GUF1, AGO4, PAIP1, H2AC11, ATP5PB, EIF2S2, YWHAH, COX11, NCOA6, ZNF24, PPM1D, TRPC4AP, UBE2L3, RAD23B,
MAPK1, ASTN2, NAA35, CD53, RNF138, YAF2, MCF2L, SRSF1, CLTC, DYNLRB1, TMEM177, PER2, ZNF273, NCBP2, CRNKL1, VEZF1, FOXF2, NCAPD2, ITCH, DHRS7B, POU4F1, RMI1, RPL6, ZFAND5, SOX4,
PEX12, STAU2, GABPB2, INCENP, ZBED4, ZNF16, CRYBB2, GRK2, AHCY, ASTN1, HPS5, SETBP1, PCNA, LDHA, USP8, CCT6B, DNTTIP2, ZNF518A, FRY, NOL8, MRPL48, ITFG1, ERN2, ITGB8, RALY,
SRSF3, YEATS4, NF2, ERI2, FSTL3, SARM1, STRN3, SEMA6A, CPSF6, ZNF117, PDAP1, EBAG9, ATP5F1E, SLC26A4, TMEM165, NEURL1, FBXO3, TRIM15, BLTP2, PON1, YTHDF2, PSMD11, SUPT4H1, SRP9, SMC2,
SRSF2, APCS, MAPKAPK5, ANKRD40, DTNA, TMC6, VAPB, COMMD10, SYNCRIP, SMARCA4, RAD51C, ATP5PF, ISCA1, TBX5, ADAMTSL3, CFHR2, POFUT1, PITPNB, TRAF3IP3, EPB41L3, BCKDHB, RUNX1T1, REEP1, DLD, ZNF654,
NETO2, SLC9A1

Gene set: GT3TKB
